Organism: Homo sapiens
Source: DSigDB
Evidence: Therapeutic Target Database

Inhibitor (7):
CA1, CA12, CA14, CA2, CA4, CA6, CA9

Compound: 1,5-Diaminopentane
